Organism: Saccharomyces cerevisiae S288C
Source: Gene Ontology annotations
Aspect: cellular component
Evidence codes: IBA biological aspect of ancestor; IDA direct assay; IEA electronic annotation; IGI genetic interaction; IPI physical interaction

Genes annotated directly (2):
- SPT16 (chromatin-remodeling protein SPT16): part of, IGI with POB3 PMID:11432837; IPI with POB3 PMID:11432837; IPI PMID:32701054; IEA; 1 more
- POB3: part of, IPI PMID:32701054; IDA PMID:9705338; IBA

GO term: FACT complex
A histone chaperone complex that facilitates nucleosome disassembly and reassembly upon DNA or RNA polymerase passage.
Identifier: GO:0035101
Synonyms: Facilitates chromatin transcription complex
Parent terms: is a transcription elongation factor complex; part of chromatin
